Inh L3-6 VIP ZIM2-AS1, allen brain
Homo sapiens, Human Reference Atlas ASCT+B tables

Located in: Primary motor cortex
Organ: allen brain
References: Bakken, Trygve E et al. 2021. “Comparative Cellular Analysis of Motor Cortex in Human, Marmoset and Mouse.” Nature 598 (7879): 111–19. https://doi.org/10.1038/s41586-021-03465-8.; https://doi.org/10.1038/s41586-021-03465-8

Gene markers (2):
- CXCL14 (C-X-C motif chemokine ligand 14)
- PENK (proenkephalin)
